# 2-Methoxyidazoxan

Organism: Homo sapiens
Source: DSigDB
Evidence: ChEMBL activity

Targets (1):
- ADRA2A (adrenoceptor alpha 2A)
